Organism: Sus scrofa
Source: Gene Ontology annotations
Aspect: biological process
Evidence codes: IBA biological aspect of ancestor; IEA electronic annotation

Genes annotated directly (1):
- CLYBL (citramalyl-CoA lyase): involved in, IBA; IEA

GO term: regulation of cobalamin catabolic process
Any process that modulates the frequency, rate or extent of cobalamin (vitamin B12) catabolic process.
Identifier: GO:0106064
Parent terms: is a regulation of tetrapyrrole metabolic process
Regulates: regulates cobalamin metabolic process
Child terms with annotated genes: positive regulation of cobalamin catabolic process (1)
